Organism: Homo sapiens
Source: miEAA, miRPathDB GO Biological process mature

microRNAs (2):
- hsa-miR-6886-3p
- hsa-miR-199a-5p

microRNA set: positive regulation of heart rate
